olfactory bulb interneuron development
Rattus norvegicus, Gene Ontology annotations

The process whose specific outcome is the progression of an interneuron residing in the olfactory bulb, from its initial commitment, to the fully functional differentiated cell.

Identifier: GO:0021891
Parent terms: is a central nervous system neuron development; part of olfactory bulb interneuron differentiation
Child terms with annotated genes: postnatal olfactory bulb interneuron migration (3); embryonic olfactory bulb interneuron precursor migration (2)
Aspect: biological process
Evidence codes: ISO sequence orthology

Genes annotated directly (5):
- Sall3 (spalt-like transcription factor 3): acts upstream of or within, ISO
- Atf5 (activating transcription factor 5): acts upstream of or within, ISO
- Robo1 (roundabout guidance receptor 1): involved in, ISO
- Wnt5a (Wnt family member 5A): involved in, ISO
- Robo2 (roundabout guidance receptor 2): involved in, ISO

Further genes annotated to more specific terms (4):
- Rac1 (Rac family small GTPase 1)
- Slit2 (slit guidance ligand 2)
- Arx (aristaless related homeobox)
- Fgfr1 (Fibroblast growth factor receptor 1)
